# cell projection membrane

Organism: Homo sapiens
Source: Harmonizome dataset COMPARTMENTS Curated Protein Localization Evidence Scores
Set type: cellular component
Association: protein-cellular component associations by integrating evidence from manual literature curation
Measurement: association by literature curation

The portion of the plasma membrane surrounding a cell surface projection. (Gene Ontology, GO_0031253)

Genes (209):
PPP1R9B, BBS7, CIB1, TTC8, INPP5K, RIGI, BBS2, BBS1, SH3YL1, ARF6, AQP1, FAP, BMX, SCIMP, PLEKHA1, B4GALT1, KANK1, ARHGEF2, PAK1, BBS9, CLASP2, SLC26A6, DPEP1, SLC39A6, ADGRE2,
MACF1, NME1, UMOD, NF2, SLC3A1, RAB25, PDE9A, IFIT5, SNTG1, GAP43, RAC1, WWC1, FERMT1, CUBN, APC, MYO6, RAB35, DPP4, SPATA13, TMEM67, RPS3, SLC7A9, TBC1D10C, AIF1, VASP,
DIAPH1, PLEK2, SCNN1A, EPHA2, ARL6, ITGB1, ANTXR1, ITGB3, PIP5K1C, PDE4A, PIP5K1A, SYNE1, NOX1, ITGA3, ITGAV, SYNE2, S100P, PALM, C2CD5, PLEK, CNTNAP2, TPM1, AKT2, ARL13B, SLC26A4,
APC2, SGCE, SLC22A12, EPS8, EPS8L1, SLC17A3, CA4, ROBO2, UTRN, SEPTIN2, PDZK1, EPS8L2, SLC34A1, ARF4, LAMP5, SLC9A3, GPER1, ITLN1, TMEM231, DMTN, NHERF1, SHISA9, TMEM17, PODXL, SLC22A5,
PEX19, SLC34A2, DMD, ATP6V0A4, BBS4, PACSIN1, TIRAP, SHANK2, SHANK3, CTNNB1, SPTBN1, GNA12, GABRG2, GNA13, TRPV4, FZD1, FZD2, ABCA7, FZD9, FZD7, FZD6, CASK, USH2A, FZD3, GABARAPL1,
CDKL5, SLC5A1, SLC6A18, FOLR1, CLTB, TACR3, SLC6A19, SLC26A3, MAPRE1, SLC1A2, ROBO1, SLC5A6, PTH1R, HSP90AB1, SLC46A1, CLTRN, EPB41L3, PLA2G4F, TWF1, SLC27A4, KCNJ11, TRPM6, MAPK8IP3, DLG1, EPS15,
NPC1L1, RHOA, KCNC3, TTYH1, KCNK1, EPB41L5, CDC37, ATP7A, EZR, FGR, LRP2, DRD5, SLC6A14, ADORA1, GRIN1, ANK1, TSPEAR, KCNB1, PLD2, ATP8B1, SMO, ITGA8, SSTR3, GRIA1, MYO1D,
ATF4, SCARB1, OPRD1, CYBRD1, MTTP, RHO, GNAT1, GNB1, SPTBN5, GUCY2F, PROM1, OPN1MW, GUCY2D, OPN1MW2, NAPEPLD, GRK1, GUCA1B, DHRS3, GUCA1C, GUCA1A, OPN1LW, OPN1SW, ABCA4, PDE6G, PDE6A,
PDE6B, GNGT1, GNAT2, ROM1, CNGA3, CNGA1, PRPH, CDHR1, PHLPP2
